microRNA set: Cbx1
Species: Mus musculus
Database: miEAA, TransmiR Transcription factors precursor

microRNAs (2):
mmu-mir-101c mmu-mir-6236
